GO term: phosphatidylcholine flippase activity
Species: Macaca mulatta
Database: Gene Ontology annotations
Description: Catalysis of the movement of phosphatidylcholine from the exoplasmic to the cytosolic leaflet of a membrane, using energy from the hydrolysis of ATP.
Identifier: GO:0140345
Synonyms: phosphatidylcholine flippase activity (exoplasmic to cytosolic leaflet)
Parent terms: is a phosphatidylcholine intramembrane carrier activity; is a glycerophospholipid flippase activity
Aspect: molecular function
Evidence codes: IEA electronic annotation

Genes annotated directly: enables, IEA (5):
ATP8B1, ATP8B2, ATP10B, ABCA3, ATP10A
